developmental and epileptic encephalopathy 76
Rattus norvegicus, Alliance of Genome Resources disease annotations

A developmental and epileptic encephalopathy characterized by early-onset, usually refractory, seizures, severely delayed global development, hypotonia, peripheral spasticity, and abnormalities on brain imaging that has material basis in homozygous or compound heterozygous mutation in the ACTL6B gene on chromosome 7q22.1.

Identifier: DOID:0112212
Synonyms: ACTL6B-RELATED RECESSIVE EPILEPSY; DECAM; DEE76; developmental delay, epileptic encephalopathy, cerebral atrophy, and abnormal myelination; developmental delay, epileptic endephalopathy, cerebral atrophy, and abnormal myelination; early infantile epileptic encephalopathy 76
Parent terms: is a early infantile epileptic encephalopathy; is a autosomal recessive disease; is a developmental and epileptic encephalopathy
Evidence codes: IEA electronic annotation

Associated genes (1):
- Actl6b (actin-like 6B): implicated via orthology, IEA based on ACTL6B (Hsa)
